abacavir
Homo sapiens, DSigDB

Evidence: ChEMBL activity

Targets (3):
- ABCC1 (ATP binding cassette subfamily C member 1 (ABCC1 blood group))
- ABCC2 (ATP binding cassette subfamily C member 2)
- ABCC3 (ATP binding cassette subfamily C member 3)
